Organism: Danio rerio
Source: FishEnrichr library GO Biological Process 2018
Set type: genes annotated to a Gene Ontology biological process

Genes (24):
arl6, arr3a, crx, cryaa, dhdds, dlat, eys, gnat2, grk7a, grm6b, gucy2f, lamb1a, lamc1, nphp3, nyx, pcare1, pcdh15b, pcdh19, pde6c, rb1, slc17a6b, tenm3, unc119a1, unc119b

Set: visual perception (GO:0007601)
